Organism: Homo sapiens
Source: Harmonizome dataset Pathway Commons Protein-Protein Interactions
Set type: interacting protein
Association: protein-protein associations from low-throughput or high-throughput protein-protein interaction data
Measurement: association by data aggregation

Genes (30):
- ID1 (inhibitor of DNA binding 1)
- EP300 (EP300 lysine acetyltransferase)
- ID3 (inhibitor of DNA binding 3)
- SP1 (Sp1 transcription factor)
- NR5A1 (nuclear receptor subfamily 5 group A member 1)
- KLF13 (KLF transcription factor 13)
- ALX4 (ALX homeobox 4)
- HDAC2 (histone deacetylase 2)
- MED1 (mediator complex subunit 1)
- ZFPM2 (zinc finger protein, FOG family member 2)
- EZH2 (enhancer of zeste 2 polycomb repressive complex 2 subunit)
- MAPK1 (mitogen-activated protein kinase 1)
- NKX2-5 (NK2 homeobox 5)
- PRKACA (protein kinase cAMP-activated catalytic subunit alpha)
- FOS (Fos proto-oncogene, AP-1 transcription factor subunit)
- EZH1 (enhancer of zeste 1 polycomb repressive complex 2 subunit)
- MAPK3 (mitogen-activated protein kinase 3)
- PIAS1 (protein inhibitor of activated STAT 1)
- SRF (serum response factor)
- ZBTB3 (zinc finger and BTB domain containing 3)
- ID2 (inhibitor of DNA binding 2)
- KDM6A (lysine demethylase 6A)
- HAND2 (heart and neural crest derivatives expressed 2)
- JARID2 (jumonji and AT-rich interaction domain containing 2)
- CRIP2 (cysteine rich protein 2)
- TBX5 (T-box transcription factor 5)
- NFATC4 (nuclear factor of activated T cells 4)
- MDC1 (mediator of DNA damage checkpoint 1)
- MEF2C (myocyte enhancer factor 2C)
- SUZ12 (SUZ12 polycomb repressive complex 2 subunit)

Gene list: GATA4
GATA binding protein 4. This gene encodes a member of the GATA family of zinc-finger transcription factors. Members of this family recognize the GATA motif which is present in the promoters of many genes. This protein is thought to regulate genes involved in embryogenesis and in myocardial differentiation and function, and is necessary for normal testicular development. Mutations in this gene have been associated with cardiac septal defects. Additionally, alterations in gene expression have been associated with several cancer types. Alternative splicing results in multiple transcript variants. [provided by RefSeq, Apr 2015] (NCBI Entrez Gene Database, 2626)
Link: http://www.ncbi.nlm.nih.gov/gene/2626
